TLK2 (tousled like kinase 2)
Homo sapiens, KEA3, The Kinase Library library

Content: substrates predicted from peptide-array kinase motifs

Predicted substrates (737):
PDLIM2, STK11, ESYT2, CEP164, TTBK2, PTGES3, FAM91A1, G6PD, KIF14, GORASP1, CEP152, RRP8, CAMK2D, STARD10, XPC, SRGAP1, IGF2BP2, RPS6KA5, MRPS27, PCNT, MYO15B, MYH7, TRAFD1, YAF2, SP1,
ANLN, SV2A, ZEB2, PHLDA2, USP47, ARHGAP22, CHRM2, ARHGAP30, MCM3, VCP, KLHDC4, HNRNPDL, KAT5, FAM120A, IGFBP2, HINT1, PLEKHA7, ZBTB7A, CD3D, LRRFIP1, STAG2, KITLG, MPRIP, EIF5, PATJ,
MSI2, PHF14, PPME1, RSRC2, MAPK1IP1L, BTK, TJP1, TCOF1, QSER1, MDM2, GRAP2, ZC3HAV1, RIPK3, LMO7, G3BP2, TCF12, EIF4B, RBBP8, LSG1, MOB1A, CHGA, DCDC2, MIER2, TGM1, UTP25,
ZNF462, MAGEC1, NUP98, MTA1, MFAP3L, PDE3A, DOT1L, TPR, ABRAXAS1, LIMCH1, ANKLE2, SLC27A3, WDR91, ICE1, MAGI3, BAG3, OBI1, TRIP10, BMS1, OCLN, ARMCX3, USP34, UBXN7, ATP6V0D1, TVP23B,
SPIRE1, POLR3E, TMEM51, ZNF407, IKZF2, MAP4K2, USP1, RUBCN, EIF3CL, PLEKHF2, LPXN, ADNP, SERINC1, SMG9, ERBIN, SYNE1, RNF7, USP24, TRIO, ZHX3, VRK1, MAP4, ADIPOR1, E2F8, POLR2M,
DNAJB12, DCLRE1A, VAT1, CTNND1, SLC4A2, NSMCE3, STAU2, SMARCE1, NCOR2, UBR4, ANAPC5, ATP2B1, NAB1, RASSF1, KIF21A, ERCC6, HOXC4, GSPT1, FOXP1, SIPA1, ANK2, VPS13B, CARMIL1, TRAF7, PWWP2B,
TOR1AIP1, CASP8AP2, SAMD14, DLG5, PTK2, ADRB1, FBRSL1, TANK, IKBKB, TPRN, MAP4K1, ATP2B4, CARD14, URB2, SLC12A7, CD5, TDRD1, GTF3C1, EIF2S2, TP73, LMTK2, PHAX, STIM1, FNBP4, AKAP11,
HOMER3, ARHGEF40, LTV1, SLC19A1, CEP170, BAIAP2, INO80B, NKX2-2, SLC38A12, PEAK1, SPAG9, RBMX, YBX1, SNN, DPF2, PCM1, FANCD2, ERCC6L, FTSJ3, ACTR6, KCNJ12, ADARB1, SRRM2, PLEKHA5, PPFIBP1,
MADD, FBXO42, ARHGDIA, SQSTM1, HOXC13, CENPF, IRS4, FAM174C, KMT2C, KIF1A, GOLGB1, SON, HEXIM1, MIER3, TNS1, CENPE, UBR5, EGR1, RGPD1, ZBTB1, MAGED2, TTN, SUN2, CENPI, SCML2,
SNUPN, FOXA1, MINK1, CDCA2, RAD9A, RBM6, PCGF1, PRDM16, PARD6B, HELB, ATXN2L, FLVCR2, TJP3, LRSAM1, PEX19, MYH2, STK11IP, CAMK2A, CCT3, ALPK3, CREBBP, RHO, RTN4, CLASP1, ABCF1,
YAP1, MAP1B, ZC3H4, GPATCH8, ACACA, GAP43, KDM2A, RBMXL1, SIX5, FANCE, USP36, RANBP1, ZNF185, CDK11B, CNOT3, ARHGAP21, CEP97, TSC2, CNOT2, KNL1, PTRH2, FBN1, CASP2, RBM4, CLN3,
ZBTB38, NUPR1, ITPR1, VIM, TVP23C, RETREG3, CDC20, EIF4G2, RELA, PAGE1, NCF1, SERBP1, SH3PXD2A, TTC4, AKAP12, ARHGAP35, TTC33, USO1, SNAPC4, BAG6, EP400, L3MBTL3, SART1, HERC2, MBLAC1,
EPB41L2, LARP1, EIF3C, ZSCAN25, ANKHD1, CLOCK, PGR, PTEN, TP53BP1, PPP1R1B, TIGAR, CLSPN, FANCB, MYBBP1A, SRSF9, KIAA1328, KRI1, TAF7, GTF2E2, USP39, ARHGAP15, NFAT5, EIF4EBP1, TOP2B, GPATCH2,
JPH1, CHD1, NUP205, TBL1XR1, AEBP2, PLXNB2, RIF1, TCIRG1, VTN, C2CD2L, CSNK1G2, ANXA2, LUC7L3, ZNF609, RREB1, XPA, MUC5AC, MCRS1, HOXC11, TLK2, CREB1, TACC1, ACIN1, NES, PAK2,
MSANTD4, RSF1, UFL1, SMARCA4, TICRR, MFAP1, TMEM115, CEP131, HSP90AA1, PPIA, CCDC18, TAOK3, ESYT1, LCORL, NONO, SP100, IFI16, IKZF1, SELPLG, SETD1B, RING1, FKBP4, HIVEP2, HSPA4, USP42,
IGHMBP2, ATF1, CNOT12, NUCLEOLIN, ZNF420, DUSP12, PAGE2, ESF1, ATM, SF3B1, NCAPH, USP16, MAL2, WDHD1, PTPN14, PICALM, ATP6V0A2, LRBA, RPS26, MMGT1, ESR1, TMPO, KCNE5, USP48, IFNAR2,
EHBP1L1, DOCK11, GCOM1, CLIC4, PBRM1, TYMP, MVB12B, EXOSC10, ATP11C, AHCTF1, GPS1, EDC4, DSP, CEP192, ZBTB35, MCF2L, TFPT, ARHGEF2, SLC6A15, EPB41L1, MED1, NACA, MTDH, IRS1, MEN1,
CD300A, ZC3HAV1L, KCTD9, KIF1B, RAD18, OSTM1, KIZ, TEPSIN, SYDE1, MAP3K4, CYTIP, EPB41, BCCIP, MTMR3, COL1A1, NEK7, NAPG, ATAD5, YEATS2, WDR55, BRCA1, MATR3, POLL, MYL3, ZDBF2,
CELSR1, EPHA2, ZC3H18, LMNA, PRRC2A, PHACTR2, FTSJ1, BCL7C, ATOX1, MSL2, OGFR, NIN, OGA, FRMD4A, AR, RAPGEF2, KIF21B, POP1, WAPL, TARDBP, FAM174B, SND1, GPRC5C, DOCK9, MYCBP2,
ASF1A, GPAM, ENTR1, SLC16A1, ZNF322, HYOU1, SMARCA2, POLR1G, PHF8, YIPF5, RBM10, TRIP4, OXR1, CDK11A, SLK, ACSS2, NUSAP1, LCP2, ITPRID2, KHSRP, ADRM1, SLC5A3, BRD7, TCAP, SRPRB,
MRTFB, DAXX, GOLM2, PRKACB, SLCO4A1, ZBTB40, SIPA1L3, RGPD4, CASZ1, REPS1, HUWE1, FUS, ATE1, PSMD9, TCF4, BEGAIN, MIER1, OBSCN, ARFIP2, ARID1A, MAPK6, TLK1, AATF, TXLNB, HTATSF1,
MDC1, PPP6R3, GORASP2, ANKIB1, THOC5, AHNAK2, UBA6, KMT2D, FOXK1, SPP1, TMEM9, SMG5, NEXN, SHROOM1, ORC6, CDC45, ATAD2B, MGA, CUX1, INTS1, P4HTM, SUPT16H, SUPT5H, KDM3B, TBC1D2B,
RGPD2, ZFR, SAMD4B, RELT, GMIP, PRKDC, ZNF618, NSUN2, NEMF, BIRC6, ATP5PB, PHF10, SMARCC2, PLEKHM1, RALY, TGIF2LY, DNMBP, TERF2IP, NABP2, EP300, FGFRL1, RPA2, TTK, DOK7, TMEM131,
TMEM201, SAMD4A, EVA1B, CASP9, CWF19L2, SELENBP1, POLE3, BOD1L1, SAP30L, LRRC40, COBLL1, PHRF1, EHBP1, KCTD3, FCHSD2, SDC1, LAT, KMT2B, PRAG1, COPB1, MLPH, PEX5, ABLIM2, IRF2BP2, AFF4,
ILF2, MYLK, NUDT5, PDXDC1, TNFRSF18, RSRC1, PHF3, DMXL2, TUT1, ZNF646, OSBPL3, TMEM41B, FAM117A, MYH13, PKP1, RCOR1, RGPD3, SLC15A4, NPAT, PLEC, MTRES1, ZC3H13, MOB1B, TNRC6B, EIF3B,
GPRC5A, SMC1A, INF2, PML, SLTM, CAD, PALMD, FMOD, ARHGEF18, DCAF1, ARHGAP18, TMEM169, LNPEP, PBK, CDC34, NUMA1, SPATS2L, MLLT1, DCAF5, CRAMP1, ABCA2, SMPD3, SOX17, GNL2, ERCC5,
RBMX2, MYL6, NEK2, EIF4H, AHNAK, APOBR, CHD7, BTF3, PCNA, MDN1, HSP90AB1, SEC62, RANBP2, TCF20, TCF7, PALM, BIVM-ERCC5, CLDN3, MYH6, HP1BP3, PIEZO2, ESPL1, HNRNPD, POLE4, MRC1,
BUB1B, ZNF24, SPCS2, ARNT, NIBAN2, EXOC8, GIT1, FKBP15, CLASP2, DDX21, NCAPH2, HMGCS1, APC, EEF2K, MYH1, PALM2AKAP2, RNF4, BECN1, SST, ARFGEF3, PWP1, RILPL1, CLGN, TAF15, SBF1,
POU5F1, LSR, OLR1, PPP2R1A, VPS18, ETS2, TARBP2, CTDP1, ZBTB10, CKAP5, STRIP1, SMARCAD1, USP20, ZNF768, MAP1A, SPTBN1, USP15, POU2F1, DYNC1LI1, CHTF18, HSPA6, KMT2E, NASP, PDS5B, OFD1,
ZKSCAN1, MLX, VPS35L, TGIF2LX, NCAPD2, SBF2, SAP30BP, TOP2A, SORBS3, CAV2, ANXA1, XRCC1
